Organism: Homo sapiens
Source: DisGeNET, all sources
Class: Neoplastic Process

Score 0.3 or more (2):
APC, MLH1

Score 0.1 to 0.3 (1):
- SMARCB1 (SWI/SNF related BAF chromatin remodeling complex subunit B1)

Score below 0.1, mostly text-mined (18):
- TP53 (tumor protein p53)
- ALK (ALK receptor tyrosine kinase)
- DLG3 (discs large MAGUK scaffold protein 3)
- EGFR (epidermal growth factor receptor)
- IFNA1 (interferon alpha 1)
- IFNA13 (interferon alpha 13)
- IFNB1 (interferon beta 1)
- IGF1 (insulin like growth factor 1)
- MT-CO2 (mitochondrially encoded cytochrome c oxidase II)
- POU5F1 (POU class 5 homeobox 1)
- PTGS2 (prostaglandin-endoperoxide synthase 2)
- SPP1 (secreted phosphoprotein 1)
- PART1 (prostate androgen-regulated transcript 1)
- CD276 (CD276 molecule)
- NDUFS7 (NADH:ubiquinone oxidoreductase core subunit S7)
- POU5F1P3 (POU class 5 homeobox 1 pseudogene 3)
- POU5F1P4 (POU class 5 homeobox 1 pseudogene 4)
- MTCO2P12 (MT-CO2 pseudogene 12)

Disease: Malignant Central Nervous System Neoplasm
UMLS: C0348374
